# LOMOFUNGIN

Organism: Homo sapiens
Source: DGIdb

Targets (15):
- ADAMTSL4-AS1 (ADAMTSL4 antisense RNA 1): DTC
- BAZ2B (bromodomain adjacent to zinc finger domain 2B): DTC
- BLM (BLM RecQ like helicase): DTC
- DUSP3 (dual specificity phosphatase 3): DTC
- EHMT2 (euchromatic histone lysine methyltransferase 2): DTC
- FEN1 (flap structure-specific endonuclease 1): DTC
- GLS (glutaminase): DTC
- KDM4A (lysine demethylase 4A): DTC
- KDM4E (lysine demethylase 4E): DTC
- MBNL1 (muscleblind like splicing regulator 1): DTC
- PIN1 (peptidylprolyl cis/trans isomerase, NIMA-interacting 1): DTC
- PLK1 (polo like kinase 1): DTC
- POLH (DNA polymerase eta): DTC
- POLK (DNA polymerase kappa): DTC
- THRB (thyroid hormone receptor beta): DTC
